Papillon-Lefevre disease
Homo sapiens, Rat Genome Database disease ontology annotations

An ectodermal dysplasia that is characterized by palmoplantar keratoderma associated with early-onset periodontitis and has material basis in homozygous or compound heterozygous mutation in the cathepsin C gene on chromosome 11q14.

Identifier: DOID:3389
Synonyms: Haim Monk Syndrome; keratosis palmoplantaris with periodontopathia; keratosis palmoplantar periodontopathies; keratosis palmoplantar periodontopathy; palmoplantar keratoderma with periodontitis; PALS
Parent terms: is a autosomal recessive disease; is a tooth disease; is a ectodermal dysplasia; is a periodontal disease; is a palmoplantar keratosis
Child terms with annotated genes: Keratosis Palmoplantaris with Periodontopathia and Onychogryposis (1)
Evidence codes: EXP inferred from experiment; IAGP association of genotype and phenotype

Genes annotated directly (1):
- CTSC (cathepsin C): EXP from CTD PMID:10662807; IAGP from ClinVar; IAGP from OMIM; 18 more
